pyrophosphate
Homo sapiens, Harmonizome dataset GeneRIF Biological Term Annotations

Set type: biological term
Association: gene-biological term associations from literature-supported statements describing functions of genes
Measurement: association by literature curation

Genes (22):
- IL6 (interleukin 6)
- TRGV9 (T cell receptor gamma variable 9)
- PRKCQ (protein kinase C theta)
- TRPV3 (transient receptor potential cation channel subfamily V member 3)
- YARS1 (tyrosyl-tRNA synthetase 1)
- TPK1 (thiamin pyrophosphokinase 1)
- NR5A2 (nuclear receptor subfamily 5 group A member 2)
- ALPL (alkaline phosphatase, biomineralization associated)
- ANKH (ANKH inorganic pyrophosphate transport regulator)
- TF (transferrin)
- TRPV4 (transient receptor potential cation channel subfamily V member 4)
- FGF2 (fibroblast growth factor 2)
- SLC25A19 (solute carrier family 25 member 19)
- FDPS (farnesyl diphosphate synthase)
- PTH (parathyroid hormone)
- APRT (adenine phosphoribosyltransferase)
- FDFT1 (farnesyl-diphosphate farnesyltransferase 1)
- TNFSF11 (TNF superfamily member 11)
- HACL1 (2-hydroxyacyl-CoA lyase 1)
- SLC44A4 (solute carrier family 44 member 4)
- CFTR (CF transmembrane conductance regulator)
- TLR2 (toll like receptor 2)
